# STAT5B 24692510 ChIP-Seq Epithelium Mouse Mammary

Organism: Mus musculus
Source: Enrichr library ChEA 2022
Set type: target genes near binding peaks of a transcription factor in ChIP experiments
Resource: https://maayanlab.cloud/chea3/

Genes (484):
Abcg2, Acadsb, Ackr3, Aco1, Acox1, Actn2, Adam8, Adamts9, Adck1, Adcy10, Adgrf1, Adig, Afg1l, Ak1, Akap10, Aldh18a1, Aldoc, Amigo3, Ankrd22, Ap1m1, Ap2m1, Ap2s1, Arhgap32, Arhgef10l, Arhgef3,
Arhgef40, Arid5a, Arid5b, Arl5b, Asah1, Atg10, Atp13a4, Atp2c1, Atp6v1c2, Atxn7l1, B3galnt1, Babam2, Bcar1, Bcl2l15, Bcl6, Bcl9l, Bend6, Bicdl1, Bod1, Bricd5, Cacfd1, Cald1, Capn2, Casp12, Ccdc122,
Ccdc32, Ccnd3, Ccser2, Cd14, Cd177, Cd274, Cd2ap, Cdk5rap1, Ceacam20, Cel, Cenpu, Cept1, Cfap100, Champ1, Chek1, Chid1, Chka, Chmp4b, Chst1, Cidea, Cish, Cited4, Clcc1, Cldn8, Clmp,
Clpx, Clspn, Cmc1, Cmtm6, Cmtm8, Cndp2, Cnot6, Col16a1, Commd9, Cp, Cpsf4l, Cradd, Crispld2, Crppa, Csf1r, Csf2rb, Csk, Csn1s1, Csn2, Csn3, Cst3, Ctnna1, Ctsb, Cuedc2, Cul9,
Cyp4b1, Cytip, Dcaf1, Dcaf4, Dclk2, Ddx39b, Deptor, Dhodh, Dhx32, Dlg5, Dnajc6, Dnm3, Dock8, Dok4, Dpf3, Dst, Dstn, Dyrk3, Eef2k, Eif2ak2, Eif4e3, Eif4ebp3, Eif5a, Ell, Elovl1,
Elovl5, Eno1, Enpp4, Epcam, Erbin, Etv6, Ext2, Eya2, Fads1, Fah, Fam167b, Fam193b, Fam20a, Far1, Fat2, Fbxl20, Fchsd2, Fdx1, Frk, Frmd4b, Frrs1, G0s2, G2e3, Gabbr1, Gabrp,
Gadd45b, Galnt7, Gbp7, Gcc1, Gcnt2, Gga3, Got1, Gpd1, Gpm6b, Gprc5c, Grhl2, Gsdmc, Gtf2a2, Gulp1, H4c11, H4c12, H4c14, H4c2, H4c3, H4c4, H4c6, H4c8, H4c9, Hacl2, Hdac1,
Hdac9, Hddc2, Hephl1, Hif1a, Hmgcll1, Hnrnpf, Hook2, Hsd17b7, Iba57, Ifi35, Ift172, Igf1, Imp3, Igfals, Igfbp7, Ikzf1, Ikzf2, Ikzf4, Il13ra2, Il15, Il18bp, Il18rap, Inava, Ipo8, Irf2,
Irf2bp2, Irf9, Itgb3, Itsn1, Jkamp, Kat2b, Kazn, Kbtbd3, Kcnk1, Kcnk6, Kdm3b, Kdsr, Klf3, Ktn1, Lalba, Lfng, Lipe, Litaf, Lmna, Lpl, Lpp, Lrrc75b, Ltf, Macf1, Map2k1,
Map4, Marcks, Mdfic, Mecom, Meig1, Mettl21c, Mfsd12, Mgst1, Mims2, Mitd1, Mocs2, Morf4l1, Mpg, Mpi, Mpl, Mpp4, Mrtfb, Mtmr4, Mvd, Myo18a, Nmi, Naaa, Naca, Nagk, Nav3,
Nbr1, Ncoa3, Ncor2, Ndst1, Nfasc, Nfkbiz, Nfyc, Nhlrc3, Nlrx1, Noc4l, Nos1ap, Npas2, Cnp, Nrep, Nsd3, Nsmce1, Ntn1, Nudt3, Nudt4, Nudt7, Nup153, Nupr1, Odc1, Oit3, Olah,
Opn5, Orai1, Osbpl1a, Osbpl7, Otop1, Oxct1, Oxnad1, Pafah2, Pak4, Pank3, Pcdh1, Pcdh12, Pcsk7, Pdcd1lg2, Pdcd4, Pdgfd, Pdhb, Pdik1l, Pfkfb2, Pfkl, Pgap2, Pgm1, Phc1, Phf2, Phldb1,
Picalm, Pigh, Pigr, Pipox, Pkp4, Pla2g15, Plcb2, Plcd3, Plekhm2, Plekhs1, Plin2, Plpbp, Plscr1, Pnpla2, Pole, Polg, Poli, Ppargc1b, Ppm1k, Ppm1l, Pprc1, Prickle1, Prok1, Prpf31, Psd3,
Psmd3, Ptafr, Ptpn2, Pygl, Pzp2, Rab18, Rab30, Rabgap1l, Rack1, Radil, Raly, Rasgef1b, Rasgrp1, Rbbp8, Rbbp8nl, Rbfox2, Rcbtb2, Rchy1, Pan2, Relch, Rere, Resf1, Retreg3, Retsat, Ric8b,
Riok2, Rit1, Rnasel, Rnf130, Rnf149, Rnf169, Rnf43, Rpl19, Rrn3, Rwdd1, Sav1, Scly, Scmh1, Scml4, Sec14l2, Sec16b, Sftpd, Sgk2, Spp1, Sgsm3, Sh3bp5, Shisa4, Shroom3, Sipa1l2, Slc13a1,
Slc15a2, Slc16a14, Slc20a1, Slc25a16, Slc2a9, Slc37a1, Slc38a3, Slc38a6, Slc39a8, Slc43a2, Slc44a2, Slc50a1, Slc51b, Slc5a1, Slc5a9, Slc67a2, Slc7a11, Slc7a6, Slc9a4, Slco4c1, Smarcb1, Snx10, Snx4, Socs1, Socs2,
Socs3, Sorbs1, Xdh, Spaca6, Spred1, Sptlc3, Src, Srd5a3, Sstr4, St6galnac3, Stambpl1, Stard3, Steap3, Steap4, Ston2, Stox2, Stx19, Sun2, Syk, Sytl1, Tafa1, Tbc1d8, Tead1, Tfap2a, Tfap2c,
Tgm1, Thtpa, Tial1, Tlr2, Tlr3, Tmed2, Tmem144, Tmem168, Tmem184a, Tmem248, Tmem63a, Tmprss13, Tmprss4, Tnc, Tnfrsf11a, Tnfrsf13b, Tnfsf13, Tnk2, Togaram1, Tpd52, Traf6, Trib3, Trim15, Trim55, Trim7,
Trpm3, Tsg101, Tspan14, Ttn, Ttyh3, Tuba1c, Txndc16, Txnrd1, Uap1l1, Ubc, Ubl5, Usp38, Usp53, Vamp4, Vgll4, Vps13a, Vps13d, Vps37b, Vstm5, Vwf, Wac, Wdr62, Wdr77, Wfdc13, Wfdc3,
Wipf1, Xylt1, Zbp1, Zc3h12c, Zc3h7a, Zc3hc1, Zfp1, Znrf1, Zscan10

Study: PMID:24692510
